Double-Positive, Alpha-Beta thymocyte - Thoracic Thymus
Homo sapiens, Enrichr library HuBMAP ASCTplusB augmented 2022

Set type: marker genes of a cell type
Resource: https://hubmapconsortium.github.io/ccf-asct-reporter/

Genes (103):
ADA, ADAMTS17, ANAPC1P1, ANKRD36BP2, AOX2P, AOX3P, AQP3, ARL5C, ARPP21, C3orf52, CALN1, CD1A, CD1B, CD1C, CD1D, CD1E, CD2, CD38, CD3D, CD3G, CD4, CD8A, CD8B, CDCA8, CEP128,
CHRNA3, CIB2, CKAP2L, CPLX1, CPVL, CYP2U1, DGKE, DNTT, E2F2, ELOVL4, EPHX2, FBLN5, FBXO43, GCNT4, GCSAM, GFI1, GNA15, GRAP2, GTSE1, HJURP, HKDC1, LAIR1, LAT, LETM1, LRRC63,
LRRN1, LZTFL1, MAL, NLGN4X, NUSAP1, PAFAH2, PLCH1, PTCRA, PTGDR2, RAG1, RAG2, RHPN1, RP11-404O13.4, SH3TC1, SIVA1, SLC7A3, SLIT1, SMPD3, STK32B, SYP, TERT, TFDP2, TMEM71, TMIGD2, TRAT1,
TRBV12-3, TRBV12-4, TRBV14, TRBV15, TRBV18, TRBV19, TRBV2, TRBV20-1, TRBV21-1, TRBV27, TRBV29-1, TRBV30, TRBV5-1, TRBV5-4, TRBV5-6, TRBV5-8, TRBV6-1, TRBV6-5, TRBV7-2, TRBV7-3, TRBV7-8, TRBV7-9, TRBV9, TRDC, TSHR,
UHRRF1, VIPR2, ZNF280D
